regulation of mitotic cell cycle, embryonic
Drosophila melanogaster, Gene Ontology annotations

Any process that modulates the frequency, rate or extent of replication and segregation of genetic material in the embryo.

Identifier: GO:0009794
Synonyms: embryonic mitotic cell cycle modulation; embryonic mitotic cell cycle regulation; modulation of embryonic mitotic cell cycle progression; regulation of embryonic mitotic cell cycle; regulation of embryonic mitotic cell cycle progression; regulation of progression through embryonic mitotic cell cycle
Parent terms: is a regulation of mitotic cell cycle
Regulates: regulates mitotic cell cycle, embryonic
Child terms with annotated genes: regulation of preblastoderm mitotic cell cycle (1); regulation of syncytial blastoderm mitotic cell cycle (6); negative regulation of mitotic cell cycle, embryonic (2); positive regulation of mitotic cell cycle, embryonic (4)
Aspect: biological process
Evidence codes: IEA electronic annotation; IMP mutant phenotype

Genes annotated directly (3):
- twe (twine): involved in, IEA
- stg (string): involved in, IEA
- CycA (Cyclin A): involved in, IMP PMID:16854973

Further genes annotated to more specific terms (11):
geminin, png, l(3)mbt, nopo, mus304, Fmr1, Xpd, ben, mei-41, grp, Capr
